# regulation of peptidase activity (GO:0052547)

Organism: Caenorhabditis elegans
Source: WormEnrichr library Coexpression Predicted GO Biological Process 2018
Set type: genes predicted for the term from their co-expression with genes already linked to it

Genes (101):
mab-3, T26E3.6, flp-9, cpr-4, pcp-1, F38E1.3, sulp-7, got-1.2, Y51A2D.8, asp-1, flp-13, haf-4, trf-1, sma-4, C55B7.10, pept-3, kcc-2, mps-3, Y105C5A.24, spp-1, acox-1.6, lgmn-1, fat-6, C27A7.5, avr-15,
nlp-14, catp-7, nlp-40, tag-329, aldo-1, smf-3, pbo-4, kin-1, asp-5, aman-3, sgk-1, cpz-2, C26B9.5, strt-10, nlp-2, Y32F6A.4, gcp-2.1, Y32F6B.1, C38H2.2, slo-2, flp-11, vha-20, glc-1, Y71G12B.27, Y51A2D.1,
fat-1, lfe-2, fat-2, abt-2, mctp-1, cwp-5, asp-3, sta-1, fshr-1, F56F10.1, F35C8.5, pkd-2, ncr-1, pmt-1, lipl-5, R08F11.1, npr-28, Y7A5A.1, C14A4.13, gcy-12, nhr-80, nhx-8, fat-4, cat-1, flp-17,
K07E3.4, F21D12.3, zipt-2.1, aagr-1, gba-1, ctl-2, spp-5, ctsa-1.2, Y51A2D.13, ZK550.6, gbh-2, B0303.11, ZK354.6, W03D8.8, flp-12, F17E9.3, pde-4, pyk-2, F26A3.4, mpk-2, flp-3, Y92H12A.2, sma-10, swt-1, flp-18,
Y43F8B.19
